Organism: Homo sapiens
Source: Alliance of Genome Resources disease annotations
Evidence codes: IAGP association of genotype and phenotype; IEA electronic annotation

Associated genes (1):
- MKKS (MKKS centrosomal shuttling protein): implicated, IAGP | implicated via orthology, IEA based on Mkks (Mmu)

Disease: Bardet-Biedl syndrome 6
A Bardet-Biedl syndrome that has material basis in homozygous or compound heterozygous mutation in the MKKS gene on chromosome 20p12.
Identifier: DOID:0110128
Synonyms: BBS6
Parent terms: is a Bardet-Biedl syndrome
